Organism: Caenorhabditis elegans
Source: GTRD 18.06
Method: at least one ChIP-seq meta-cluster of the factor in the promoter, -1000 to +100 bp from the transcription start site

Bound genes (1244):
T12A7.6 pri-2 syd-2 cls-2 ddp-1 rpl-10a jmjd-1.2 C10F3.15 prp-40 F09B9.7 dur-1 fbxl-2 uggt-1 ZK994.t2 mdt-19 Y77E11A.7 Y71F9AL.19 C07H6.2 Y105C5A.1272 T07F10.3 wapl-1 F52D10.7 rab-7 21ur-14129 rpa-2
ins-39 C08F8.9 plrg-1 E01G4.3 F26A3.4 dpsm-1 21ur-7304 clu-1 F38E11.10 F52H2.t1 dpy-23 T22E5.10 21ur-865 hrpu-1 act-1 21ur-13802 tre-1 21ur-409 ran-5 rab-18 Y24D9A.10 C06B3.6 Y111B2A.34 sqd-1 mif-4
pqbp-1.2 21ur-1357 dbt-1 F26F12.3 cap-2 Y74C9A.6 pde-12 his-42 Y71F9AL.9 linc-91 21ur-1867 natc-1 T01H3.8 tag-243 ari-1.1 nbet-1 C27F2.9 F09E5.3 Y39B6A.37 C05B10.19 his-68 C53C7.t1 C14F5.10 fbxb-85 W02C12.4
ccz-1 ctf-4 srh-2 F08B6.7 F28C10.3 21ur-6356 vps-60 linc-78 T21G5.7 C27C12.1 eef-1A.2 mir-65 pdtf-1 ZK829.7 K11D2.4 21ur-11631 21ur-15099 ppm-1.A ttc-4 T19B4.8 B0244.t2 R05F9.14 lig-4 F25B4.4 21ur-12242
tag-281 rps-10 F48A11.4 fdx-2 rte-1 W06H8.6 dnj-12 21ur-15210 Y38F2AR.14 rps-26 K02A4.9 C27C12.4 21ur-3341 F25H9.7 wip-1 atx-2 C26F1.3 21ur-11572 ZC477.15 mev-1 W05B2.8 zipt-9 vps-51 wdr-46 nhr-119
rsr-1 T23F6.3 eef-1B.1 ints-4 usp-39 21ur-14312 mstr-1 sqv-3 F40F11.3 nipi-3 K11H12.13 21ur-5629 F15G9.t2 adh-1 T03G11.12 Y65B4BR.10 acs-17 ZK829.13 hrpk-1 timm-23 21ur-14776 Y105C5A.1268 C47E8.4 cyp-33C8 K06A9.3
pigm-1 T21C12.11 F26F12.11 F38E11.14 cebp-1 C18D11.3 Y37B11A.5 misc-1 T03F7.14 Y71A12B.30 F31F7.6 K07C10.2 F44E7.14 dnj-9 W01G7.4 F46B6.15 pqn-59 Y39G10AR.24 pola-1 cyn-1 klp-13 T24B8.12 F17C11.15 anr-20 T04C10.9
Y41E3.459 rab-11.1 F13D12.10 H18N23.2 F57A8.1 cgh-1 serp-1.1 sti-1 gsa-1 ZK688.5 eif-3.B Y54G11A.17 K02A6.3 C39E9.8 egl-30 C28G1.t1 F09E5.9 C33G3.t2 famh-136 21ur-14207 rocf-1 oaz-1 dnsn-1 T14F9.13 mrp-2
C33G3.12 C01G12.7 lin-54 allo-1 C18A11.13 srpa-68 mir-90 rpl-6 irg-2 Y37F4.11 C49G7.10 T04C12.29 klc-1 D1046.6 F13D11.13 Y71F9AR.2 nol-58 Y71G12B.37 linc-108 F57A10.2 W06H8.16 C06G1.t1 ric-3 Y43F8B.2 K08B12.9
dnj-13 epc-1 rbc-2 W01C9.6 Y75B8A.23 rpl-5 F54D8.7 acs-19 21ur-10581 F46G11.19 snf-11 F53F10.7 C24G6.12 dap-1 W06B11.7 unc-94 Y17G9B.5 Y41E3.1 hsp-110 cct-7 cpsf-1 F44E7.9 F11A10.9 D1007.20 K02F2.11
clsp-1 mir-5595 tag-294 pdhk-2 cyc-2.1 citk-2 acer-1 F16A11.7 vha-3 F30H5.4 fau-1 fbxc-19 atad-3 21ur-13550 twk-5 M03C11.3 C17C3.22 mir-354 tctn-1 gei-8 W06H8.5 C24H12.4 har-1 eelo-2 vem-1
sir-2.2 acs-2 twk-43 T28B11.18 linc-81 F57G12.6 R107.5 21ur-6692 cfim-1 unc-49 rpl-28 rbg-3 F46C8.16 cbp-1 C16C2.7 eif-3.J unc-14 nduf-11 icd-2 21ur-10291 acy-3 Y57A10A.38 R05D7.2 C51F7.3 H41C03.3
ppcd-1 lin-66 linc-60 W03C9.5 rpl-7 plin-1 21ur-10890 acin-1 W06H8.17 wve-1 21ur-10927 T27D1.4 T10B10.t1 cyn-3 B0412.7 21ur-9015 T09A5.16 hsp-1 R12E2.18 akap-17A rab-1 K02A4.11 C30C11.14 ztf-7 21ur-15028
D1046.t1 F16A11.13 ipla-6 unc-98 frm-10 C14A11.9 B0432.10 T21B4.t1 phm-2 alh-1 C54D2.14 dip-2 C41C4.9 W02H3.t1 ubql-1 F09B9.t1 cyc-1 F52H2.14 21ur-8766 rpl-15 zig-7 R106.8 C02F5.15 tasp-1 vig-1
swp-1 21ur-8481 linc-84 21ur-13256 npr-23 ZK617.8 C39F7.7 rme-4 lgg-1 F54D5.22 T28B11.20 R102.15 otub-2 unc-80 xbp-1 Y24D9A.9 R06C1.8 rps-19 K02A4.4 mig-5 eif-2Bbeta rpl-39 D2021.6 21ur-2459 K02A4.t1
aco-2 H35N09.t1 C34E10.10 sec-61.G T24B8.7 F08G2.5 F31E8.20 Y37F4.7 egl-4 W06H8.12 sym-4 cox-6A mir-58.1 F09C8.2 F42F12.14 21ur-7760 C08F8.13 nep-26 ceh-38 F54E7.11 Y37A1B.330 dim-1 H01A20.4 rab-3 atf-4
rpl-30 sac-2 21ur-14944 hmg-1.2 nhr-142 Y48B6A.18 C17H12.2 C02B4.8 C14F11.14 21ur-10524 hsp-90 bag-1 hlh-30 dnj-19 tba-2 R01H5.t1 uncp-18 Y22D7AL.10 K01G5.10 K08F11.7 din-1 C26B2.7 syx-5 rps-12 hat-1
21ur-12279 T10B10.t2 F44E7.13 21ur-1261 sls-2.1 T19C3.11 F42C5.16 ftt-2 dad-1 D1007.22 C04C11.8 cox-5B B0272.3 T27E9.2 Y73C8B.5 F21D12.3 hpr-17 sptl-3 F15G9.t1 mog-4 C04A11.t1 htz-1 wwp-1 mir-8209 K11H12.12
acaa-2 lim-9 VF15C11L.1 C41D11.3 F59A6.11 lin-9 eef-2 mir-80 R06C1.10 Y37A1B.331 F31E8.17 21ur-5342 C51F7.4 ZK563.8 C27H5.9 21ur-14492 F43G6.8 fbxa-90 Y48B6A.23 T23F1.9 cox-5A F54C9.16 zip-2 wdr-23 F42C5.14
rps-27A R10E11.10 F59C6.18 Y18D10A.4 21ur-6602 rps-3A C04E7.t1 F58G1.11 Y43B11AR.7 vha-13 dnj-28 dpm-3 W09G10.t1 bop-1 T06C12.16 C01G10.7 T28F4.1 C51E3.12 akt-2 larp-1 fahd-1 AH9.7 mir-5549 rps-20 cdc-6
21ur-3500 rpl-3 tub-2 fbxb-72 W08E12.7 mrpl-23 Y37A1B.336 21ur-4615 F46G11.11 rps-24 21ur-14806 sri-5 cert-1 vha-12 tag-196 F33C8.9 C24G6.10 mig-38 met-1 21ur-3838 plpp-1.3 C31H2.10 T03F7.8 F41D9.t3 col-38
C02B4.t2 WBGene00195249 F54C9.17 marc-6 21ur-7899 tsr-2 pfd-1 H06I04.8 crt-1 Y87G2A.18 K06A4.13 pcn-1 sec-3 mir-4936 rpsa-1 rmd-2 rsl-24D1 Y87G2A.1 Y38F2AR.16 rpl-18A hel-1 Y18D10A.3 K12H4.5 M01E11.9 F26E4.14
lin-59 T04C10.7 C28G1.9 sta-1 B0393.12 pgm-1 C02F4.11 taf-4 F44E7.15 agt-2 rpl-23 ikke-1 F26F12.15 egl-21 C17C3.23 icd-1 C02F4.10 spe-17 F42F12.t1 eef-1G myrf-2 F02E9.5 C42D8.14 21ur-7825 K08F11.6
tts-1 scc-2 hrpa-1 Y53F4B.47 F25F6.t2 swsn-3 F17C8.3 hpo-29 Y47D3A.1 C10C6.8 F26E4.16 F54C9.14 K04G7.1 rpn-11 kbp-4 ptrn-1 C14B9.13 malt-1 ekl-4 ZC247.2 F29A7.4 W01A8.2 linc-103 F01G4.6 F32D8.13
Y39A1A.22 lin-28 F37A8.1 B0361.13 F36A2.9 nosr-1 F32A11.1 ZC247.6 B0546.4 hadb-1 nhr-68 Y71G12B.44 set-21 T23F1.t2 rbm-39 fbxb-58 cup-16 cnk-1 gst-5 21ur-10547 aka-1 unc-23 idhg-1 let-70 21ur-13371
popl-1 sls-2.8 C47E8.t1 F44E5.4 T24B8.22 rsp-6 btbd-10 F45D3.9 icl-1 F46H6.11 rpl-41.2 F55A11.1 21ur-13331 tim-1 hex-3 D1046.11 ubc-6 mir-264 mtm-3 gpdh-2 B0379.1 bca-1 Y38F2AL.10 T23E7.2 F53G12.16
vha-1 B0334.12 catp-4 21ur-4225 nrde-2 W06H8.10 T24H10.11 21ur-2786 F09E10.10 R13A5.16 bet-2 21ur-4621 daf-19 F58B3.6 his-10 jmjd-4 tag-65 C05E4.16 ZK484.10 21ur-8870 T06H11.18 F12F6.14 sls-2.2 glr-6 tmem-107
F35B3.7 asb-2 C52E4.8 T12A7.12 C41C4.11 C33A11.2 hst-2 K06G5.6 K06A9.2 C34B4.2 pms-2 col-72 syf-2 zfp-1 K11H12.8 F12F6.13 C47E8.11 T10B10.4 ntl-11 nurf-1 F46G11.t1 usp-4 Y38F2AL.8 21ur-3741 F52D10.12
T19B4.9 F08G2.15 21ur-944 21ur-6715 pab-1 rpl-11.2 zip-4 simr-1 F22E12.10 Y53G8B.t5 hrg-1 F28D1.13 F40F11.5 rpl-21 Y38F2AL.9 F54D5.9 C56C10.15 Y38A10A.10 tnt-2 R06C1.4 ruvb-2 21ur-14736 pafo-1 mtcu-2 F56F3.11
T03F7.10 sec-24.1 ccch-1 mrpl-45 ech-1.2 F25F6.3 F58A3.6 C06B3.7 21ur-12748 F54D12.16 21ur-12798 ecps-1 W04D2.14 F13G11.145 21ur-10079 ndk-1 strl-1 F53C11.5 anmt-3 Y59A8B.37 F41B4.1 rpl-31 txdc-9 nra-2 K10C3.10
F26F4.14 trap-2 21ur-1087 lin-35 W04D2.7 rpl-12 ubc-3 Y94H6A.3 abhd-5.2 asg-2 alg-5 ndub-8 mars-1 eel-1 Y43F8C.22 F13D11.9 kin-29 rpl-7A 21ur-9930 21ur-14027 F57B10.17 F57G12.1 bud-31 F07H5.5 Y73B6BL.29
T25C12.6 W03G11.t1 21ur-13468 brc-1 cpt-2 F46H5.9 snr-4 F17C11.4 F59C6.19 mex-1 C52E4.14 nhr-47 wrt-3 cup-14 K02A4.3 set-16 epg-7 sec-61.B efl-1 Y71G12B.30 D2021.5 F59F5.9 Y49E10.21 mup-2 F46H5.2
maa-1 farl-11 mob-3 rde-2 T21B4.18 tsp-6 cox-6B txt-13 tag-280 ears-2 rps-6 kars-1 smr-1 nhr-48 cdc-48.1 prel-3 vps-36 mtx-1 C07A9.9 ubq-1 Y62F5A.12 chst-1 Y54G11A.2 21ur-15670 Y37A1B.333
F22F7.7 scpr-1 rpl-35A T28B8.1 Y48B6A.21 Y111B2A.12 scpl-3 fipr-17 tag-340 reps-1 sls-2.4 Y39B6A.43 R05G6.5 Y53G8B.t4 C26F1.13 R02F11.2 linc-92 rps-23 atf-6 T20D4.13 21ur-3995 rpb-11 ZK484.9 C31H2.6 F25F6.t1
F31E8.13 C24A3.13 pdzd-8 21ur-11734 Y25C1A.8 D2063.1 mrck-1 T04C12.16 R151.14 WBGene00017953 iff-2 sec-15 mrps-21 Y37A1B.337 Y51H4A.939 C09E7.7 seip-1 gasr-8 C14B9.10 F25D1.11 C06A1.9 mir-53 ZK617.11 unc-85 apb-1
T06E8.3 F31F7.5 mrps-17 R01B10.7 atgl-1 21ur-3690 K02B9.6 R151.12 mrpl-28 zfp-3 Y55F3AR.2 sgt-1 K08D12.3 rpl-36 unc-108 ZC506.1 cutl-23 pqn-87 LLC1.120 F09E10.14 cel-1 F21C10.3 hsp-60 Y37A1B.332 21ur-1645
F37C4.5 W06H8.9 ndab-2 F59C6.15 T10B5.13 eef-1A.1 rde-4 jtr-1 tomm-20 srh-16 C02D5.2 T09B4.8 21ur-13616 rps-29 algn-5 pbs-1 plp-2 ahcy-1 pcf-11 F22E12.9 B0412.6 rbg-1 chmp-7 F17E5.2 vdac-1
K10D2.5 T02E1.9 sld-2 sar-1 mir-52 lin-53 snrp-40.1 C42D8.t1 nspc-17 sco-1 set-26 rpl-14 spr-2 hmgs-1 F15G9.8 R12C12.6 epn-1 chaf-2 puf-9 T08B2.13 rps-17 21ur-13032 pdi-6 Y53G8B.2 wht-3
21ur-8200 asd-2 Y97E10AR.1 Y73C8B.1 F46C8.17 top-2 K07C5.13 npp-3 dnj-22 kel-3 F08G12.3 fbxa-3 Y39A1A.21 ant-1.1 Y59E9AL.36 F56C9.10 21ur-8889 slrp-1 nduc-2 cdc-14 ain-1 C09G1.2 C28G1.2 rog-1 C30E1.9
Y82E9BR.27 Y82E9BR.3 ppm-2 fib-1 spas-1 mir-353 F39B2.14 T10B10.11 F38E11.9 T03G11.18 C34C12.2 T10B5.4 pqn-51 snt-2 Y48A6B.3 anr-43 21ur-10433 21ur-3824 H37A05.6 slc-25A42 cmk-1 21ur-2216 K02F2.5 drr-2 enee-1
rpl-37A 21ur-8209 Y67D8A.6 K07C10.6 rps-28 H35N09.t2 dld-1 R04A9.t1 abcf-2 F55H12.7 hsr-9 ahsa-1 Y71A12B.31 hlh-11 vps-32.1 gpap-1 smu-1 EGAP4.1 F09F3.8 F46G11.t2 21ur-13033 elof-1 C02B4.11 mdt-22 C53C7.t2
F38G1.t2 vha-8 R01H5.2 lin-13 21ur-13751 T23F11.10 F47D12.9 C26F1.14 larp-5 cmtr-1 ile-2 21ur-2361 rpr-1 B0395.3 C26D10.4 Y119D3B.12 linc-131 aipl-1 T02E1.2 F54E7.10 lin-7 imb-3 rps-4 mmcm-1 his-37
H35N09.3 W03F8.4 F46F2.12 F25F6.4 ekl-5 sca-1 F31E8.12 Y71H2AM.20 R12C12.13 linc-2 trap-3 C39F7.5 F07A11.15 T14F9.t1 btf-1 sor-3 tos-1 M7.15 ZK994.7 sdha-1 T19E7.26 ZK1290.22 T25C12.5 emb-1 lpd-7
ifet-1 rtw-5 set-4 ttc-7 K02F2.8 R151.1 cox-14 ndua-8 cept-2 cye-1 B0379.7 C54E4.10 K07C5.3 dpf-3 his-67 F33C8.7 W02D9.2 21ur-2239 F08G2.13 T28B11.14 T13C5.6 tbb-2 rps-15 F14B4.t1 F42A9.18
ash-2 B0393.10 eif-3.C 21ur-5791 eat-16 gmps-1 21ur-12119 nhl-2 21ur-10734 pqn-21 vps-25 T09B4.3 tbc-14 ska-3 cdk-5 C14B9.t2 pqn-71 ZK1290.5 snrp-3 C06A5.3 pfd-6 T04C10.8 ZC477.4 B0491.6 mdl-1
ZK563.t1 C34C12.8 sup-6 T28B11.17 21ur-9318 T24A11.8 lgg-2 egg-5 supr-1 F29B9.11 spc-1 ttr-16 K09A11.t1 mcrs-1 acs-16 Y38A10A.8 T04C12.27 rbd-1 rae-1 rpl-24 21ur-6072 F13C5.2 nhr-254 T27A8.8 alh-8
idh-1 hmg-1.1 Y67D8A.7 ntl-2.1 M106.6 H06I04.9 T23E7.8 K02B9.9 fkh-7 21ur-3359 C14F5.11 rfc-4 mlk-1 ubxn-3 rps-21 F47G6.t1 Y82E9BR.30 C54H2.10 T28B11.1 svh-5 F44E5.5 cct-8 F54H12.9 fust-1 Y38F2AL.12
usp-3 mlcd-1 mir-229 prp-19 21ur-3962 jun-1 arrd-21 cdk-7 T08B2.t1 K07D4.2 atp-2 chd-7 F53G12.12 Y62H9A.7 rpl-35 T07E3.4 T14G11.1 rpl-9 rps-14 W06B11.9 linc-133 mrpl-12 xbx-3 21ur-5389 E01B7.2
thum-1 21ur-12859 aat-3 scav-3 npp-14 F54C9.12 21ur-6081 T23F1.8 F36A2.7 nduf-9 dhs-9 hsp-3 haf-3 mut-15 T04C12.26 ppk-3 T06H11.17 R151.11 bcat-1 Y47H9C.8 mir-2214 mir-64 atp-1 Y41D4B.4 T24A11.7
hrpu-2 T06H11.t2 C04E7.7 F56F3.10 WBGene00017915 rpn-3 K06A4.t1 pir-2 cct-1 pdi-3 W06H8.14 mrpl-49 Y39E4B.6 par-2 mir-4929 rund-1 pqn-27 Y53G8AM.8 Y5F2A.3

Factor: nhr-11 (NR LBD domain-containing protein;Nuclear hormone receptor family member nhr-11)
